Eumenes micado: curated Gene Ontology annotations
Source: UniProt-GOA
Evidence codes: EXP inferred from experiment

extracellular region (cellular component, GO:0005576)
- P0DX33 (Eumenine mastoparan-EM3): located in, EXP PMID:30857348
- P0DX34 (Eumenine mastoparan-EM4): located in, EXP PMID:30857348
- P0DX31 (Eumenine mastoparan-EM1): located in, EXP PMID:30857348
- P0DX32 (Eumenine mastoparan-EM2): located in, EXP PMID:30857348
